H1-0 (Homo sapiens): relations recorded in MSigDB transcription factor motif sets

H1-0 has its expression controlled by AHR; EBF2; FOXA1; GATA1; GTF3A; IL10; LEF1; MAZ; MEIS1; MTF1; NF1; NFE2; NKX2-1; PITX2; PTF1A; REPIN1; SMAD3; SP1; SP3; STAT1; TCF3; TFAP4; TGIF1; YY1; ZIC2.